tetrahydrofolylpolyglutamate synthase activity
Mus musculus, Gene Ontology annotations

Catalysis of the reaction: ATP + tetrahydrofolyl-(Glu)(n) + L-glutamate = ADP + phosphate + tetrahydrofolyl-(Glu)(n+1).

Identifier: GO:0004326
Synonyms: folylpolyglutamate synthase activity
Parent terms: is a acid-amino acid ligase activity
Aspect: molecular function
Evidence codes: IBA biological aspect of ancestor; IDA direct assay; IEA electronic annotation; IMP mutant phenotype; ISO sequence orthology

Genes annotated directly (1):
- Fpgs (folylpolyglutamyl synthetase): enables, IDA PMID:11772020; IMP (part of tetrahydrofolylpolyglutamate biosynthetic process) PMID:24532667; IDA (occurs in cytosol) PMID:7592937; IDA (part of tetrahydrofolylpolyglutamate biosynthetic process) PMID:9054377; 3 more
